Relations of Homo sapiens UXS1 in curated interaction databases, through Pathway Commons

UXS1 interacts with AKT1 (HPRD) [PMID 11877387]; ALPP (BioGRID) [PMID 33961781]; ANK3 (IntAct/BioGRID) [PMID 28514442, 33961781]; ATP2B2 (IntAct/BioGRID) [PMID 28514442, 33961781]; BRICD5 (BioGRID) [PMID 33961781]; C3AR1 (BioGRID) [PMID 33961781]; C3orf52 (BioGRID) [PMID 33961781]; CANX (BioGRID) [PMID 35271311]; CFC1 (BioGRID) [PMID 33961781]; CMTM5 (BioGRID) [PMID 33961781]; COG3 (IntAct/BioGRID) [PMID 28514442]; DDX1 (IntAct/BioGRID) [PMID 28514442]; DNAJB9 (BioGRID) [PMID 33961781]; DPEP1 (IntAct/BioGRID) [PMID 28514442, 33961781]; DPP6 (BioGRID) [PMID 33961781]; ECEL1 (BioGRID) [PMID 33961781]; EDN3 (BioGRID) [PMID 33961781]; EIF2B3 (IntAct/BioGRID) [PMID 28514442, 33961781]; EIF2B5 (IntAct/BioGRID) [PMID 28514442, 33961781]; ELSPBP1 (BioGRID) [PMID 33961781]; ESR1 (IntAct/BioGRID) [PMID 31527615]; FAM98A (IntAct/BioGRID) [PMID 28514442, 33961781]; FBXO6 (BioGRID) [PMID 33961781]; FBXO7 (BioGRID) [PMID 27503909]; FOXA1 (BioGRID) [PMID 30572598].
UXS1 interacts with FSTL4 (BioGRID) [PMID 33961781]; FXR1 (IntAct/BioGRID) [PMID 21653829]; GEMIN4 (IntAct/BioGRID) [PMID 28514442]; GGH (BioGRID) [PMID 33961781]; GIP (BioGRID) [PMID 33961781]; GNA11 (BioGRID) [PMID 33961781]; GNA13 (BioGRID) [PMID 33961781]; GNG5 (BioGRID) [PMID 33961781]; GPR182 (BioGRID) [PMID 33961781]; HEATR3 (IntAct/BioGRID) [PMID 28514442, 33961781]; HLA-B (BioGRID) [PMID 26186194, 33961781]; HLA-G (BioGRID) [PMID 33961781]; HNRNPL (BioGRID) [PMID 28611215]; HRAS (BioGRID) [PMID 33961781]; HS2ST1 (IntAct/BioGRID) [PMID 28514442, 33961781]; HSPD1 (IntAct/BioGRID) [PMID 30021884]; IGF2R (BioGRID) [PMID 33961781]; IL5RA (BioGRID) [PMID 33961781]; IPO7 (IntAct/BioGRID) [PMID 28514442, 33961781]; KLK15 (BioGRID) [PMID 33961781]; LIPG (BioGRID) [PMID 33961781]; LMBR1 (IntAct/BioGRID) [PMID 28514442, 33961781]; MAPK1 (BioGRID) [PMID 33961781]; MAPK3 (IntAct/BioGRID) [PMID 28514442, 33961781]; MFAP4 (BioGRID) [PMID 33961781].
UXS1 interacts with MPPE1 (IntAct/BioGRID) [PMID 28514442, 33961781]; MT-CO1 (IntAct/BioGRID) [PMID 28514442, 33961781]; NCR3 (BioGRID) [PMID 33961781]; NOP9 (IntAct/BioGRID) [PMID 28514442, 33961781]; NUP107 (IntAct/BioGRID) [PMID 28514442, 33961781]; NUP160 (IntAct/BioGRID) [PMID 28514442, 33961781]; NUP85 (IntAct/BioGRID) [PMID 28514442, 33961781]; NUP98 (IntAct/BioGRID) [PMID 28514442, 33961781]; PDE2A (BioGRID) [PMID 33087821]; PEX19 (IntAct/BioGRID) [PMID 26186194, 28514442, 33961781]; PI15 (BioGRID) [PMID 33961781]; PPP4R2 (IntAct/BioGRID) [PMID 28514442, 33961781]; RIGI (BioGRID) [PMID 32513696]; RMND1 (IntAct/BioGRID) [PMID 28514442, 33961781]; SAAL1 (IntAct/BioGRID) [PMID 28514442, 33961781]; SCN4A (BioGRID) [PMID 33961781]; SDF2L1 (BioGRID) [PMID 33961781]; SFTPC (BioGRID) [PMID 33961781]; SIDT2 (BioGRID) [PMID 33961781]; SLC39A4 (IntAct/BioGRID) [PMID 26186194, 28514442, 33961781]; SPOCK2 (BioGRID) [PMID 33961781]; SPPL2B (BioGRID) [PMID 33961781]; SPSB3 (IntAct/BioGRID) [PMID 28514442, 33961781]; TBC1D15 (IntAct/BioGRID) [PMID 28514442]; TGOLN2 (BioGRID) [PMID 35696571].
UXS1 interacts with TM2D3 (BioGRID) [PMID 33961781]; TMEM106A (BioGRID) [PMID 33961781]; TNIP2 (BioGRID) [PMID 27609421]; TPCN2 (IntAct/BioGRID) [PMID 28514442, 33961781]; TRIM67 (BioGRID) [PMID 36215168]; TSKU (IntAct/BioGRID) [PMID 28514442, 33961781]; TTYH1 (BioGRID) [PMID 33961781]; TTYH3 (IntAct/BioGRID) [PMID 28514442, 33961781]; VPS18 (IntAct/BioGRID) [PMID 28514442, 33961781]; VPS8 (IntAct/BioGRID) [PMID 28514442, 33961781]; XPO4 (IntAct/BioGRID) [PMID 28514442, 33961781]; ZNG1A (IntAct/BioGRID) [PMID 26186194, 28514442, 33961781]; ZRANB1 (BioGRID) [PMID 35944360].